RBPJ (recombination signal binding protein for immunoglobulin kappa J region) (part 3 of 4)
Homo sapiens, TFLink, small- and large-scale evidence

Targets, continued:
MT-CO1 MT-CO2 MT-CO3 MT-CYB MT-ND1 MT-ND2 MT-ND3 MT-ND4 MT-ND4L MT-ND5 MT-ND6 MT1E MT1F MT1M MT1X MT2A MTA1 MTA2 MTA3 MTAP MTARC1 MTARC2 MTBP MTCH1 MTCH2
MTCL1 MTCL2 MTCL3 MTCP1 MTDH MTERF1 MTERF2 MTERF3 MTERF4 MTF1 MTF2 MTFMT MTFP1 MTFR1 MTFR1L MTFR2 MTG1 MTG2 MTHFD1 MTHFD1L MTHFD2 MTHFD2L MTHFR MTHFS MTHFSD
MTIF2 MTIF3 MTLN MTM1 MTMR1 MTMR10 MTMR12 MTMR14 MTMR2 MTMR3 MTMR4 MTMR8 MTMR9 MTNAP1 MTO1 MTOR MTPAP MTPN MTR MTRES1 MTREX MTRF1 MTRF1L MTRFR MTRNR2L1
MTRR MTSS1 MTSS2 MTTP MTURN MTUS1 MTUS2 MTX1 MTX2 MTX3 MUC1 MUC12 MUC13 MUC16 MUC17 MUC20 MUC3A MUL1 MUS81 MUSK MUSTN1 MUTYH MVB12A MVB12B MVD
MVK MVP MX1 MX2 MXD1 MXD3 MXD4 MXI1 MXRA7 MXRA8 MYADM MYB MYBBP1A MYBL1 MYBL2 MYBPC1 MYBPC2 MYC MYCBP MYCBP2 MYCBPAP MYCL MYD88 MYDGF MYEF2
MYEOV MYG1 MYH10 MYH11 MYH14 MYH9 MYL10 MYL11 MYL12A MYL12B MYL2 MYL3 MYL5 MYL6 MYL6B MYL7 MYLIP MYLK MYLK3 MYNN MYO10 MYO15A MYO15B MYO18A MYO18B
MYO19 MYO1B MYO1C MYO1D MYO1E MYO1F MYO1G MYO3B MYO5A MYO5B MYO5C MYO6 MYO7A MYO7B MYO9A MYO9B MYOD1 MYOF MYOM1 MYOM2 MYOM3 MYORG MYOZ3 MYPOP MYRF
MYRFL MYRIP MYSM1 MYT1L MYZAP MZB1 MZF1 MZT1 MZT2A MZT2B N4BP1 N4BP2 N4BP2L1 N4BP2L2 NAA10 NAA15 NAA16 NAA20 NAA25 NAA30 NAA35 NAA38 NAA40 NAA50 NAA60
NAA80 NAAA NAALAD2 NAALADL2 NAB1 NAB2 NABP1 NABP2 NACA NACAD NACC1 NACC2 NADK NADK2 NADSYN1 NAE1 NAF1 NAGA NAGK NAGLU NAGPA NAIF1 NALCN NALF1 NAMPT
NANOS1 NANOS2 NANOS3 NANP NANS NAP1L1 NAP1L3 NAP1L4 NAPA NAPB NAPEPLD NAPG NARF NARS1 NARS2 NASP NAT1 NAT10 NAT14 NAT16 NAT8 NAT9 NAV1 NAV2 NAV3
NAXD NAXE NBAS NBDY NBEA NBEAL1 NBEAL2 NBL1 NBN NBPF1 NBPF11 NBPF12 NBPF15 NBPF19 NBPF26 NBPF3 NBPF9 NBR1 NCALD NCAM1 NCAM2 NCAPD2 NCAPD3 NCAPG NCAPG2
NCAPH NCAPH2 NCBP1 NCBP2 NCBP2AS2 NCBP2L NCBP3 NCCRP1 NCDN NCEH1 NCF2 NCF4 NCK1 NCK2 NCKAP1 NCKAP1L NCKAP5 NCKAP5L NCKIPSD NCLN NCOA1 NCOA2 NCOA3 NCOA4 NCOA5
NCOA6 NCOA7 NCOR1 NCOR2 NCR2 NCR3 NCR3LG1 NCS1 NCSTN NDC1 NDC80 NDE1 NDEL1 NDFIP1 NDFIP2 NDOR1 NDRG1 NDRG2 NDRG3 NDRG4 NDST1 NDST2 NDST3 NDUFA1 NDUFA10
NDUFA11 NDUFA12 NDUFA13 NDUFA2 NDUFA3 NDUFA5 NDUFA6 NDUFA7 NDUFA8 NDUFA9 NDUFAB1 NDUFAF1 NDUFAF2 NDUFAF3 NDUFAF4 NDUFAF5 NDUFAF6 NDUFAF7 NDUFAF8 NDUFB1 NDUFB10 NDUFB11 NDUFB2 NDUFB3 NDUFB4
NDUFB5 NDUFB6 NDUFB7 NDUFB8 NDUFB9 NDUFC1 NDUFC2 NDUFC2-KCTD14 NDUFS1 NDUFS2 NDUFS3 NDUFS4 NDUFS5 NDUFS6 NDUFS7 NDUFS8 NDUFV1 NDUFV2 NDUFV3 NEBL NECAB1 NECAB3 NECAP1 NECAP2 NECTIN1
NECTIN2 NECTIN3 NECTIN4 NEDD1 NEDD4 NEDD4L NEDD8 NEDD8-MDP1 NEDD9 NEFH NEFM NEIL1 NEIL2 NEIL3 NEK1 NEK10 NEK11 NEK2 NEK3 NEK4 NEK5 NEK6 NEK7 NEK8 NEK9
NELFA NELFB NELFCD NELFE NELL2 NEMF NEMP1 NEMP2 NENF NEO1 NES NET1 NETO2 NEU1 NEU3 NEU4 NEURL2 NEURL4 NEUROD1 NEUROG2 NEXN NF1 NF2 NFAM1 NFASC
NFAT5 NFATC1 NFATC2 NFATC2IP NFATC3 NFATC4 NFE2L1 NFE2L2 NFE2L3 NFIA NFIB NFIC NFIL3 NFIX NFKB1 NFKB2 NFKBIA NFKBIB NFKBID NFKBIE NFKBIL1 NFKBIZ NFRKB NFS1 NFU1
NFX1 NFXL1 NFYA NFYB NFYC NGDN NGEF NGFR NGLY1 NGRN NHEJ1 NHERF1 NHERF2 NHLRC1 NHLRC2 NHLRC3 NHLRC4 NHP2 NHSL1 NHSL3 NIBAN1 NIBAN2 NIBAN3 NICN1 NICOL1
NID1 NID2 NIF3L1 NIFK NIM1K NIN NINJ1 NINJ2 NINL NIP7 NIPA1 NIPA2 NIPAL1 NIPAL2 NIPAL3 NIPAL4 NIPBL NIPSNAP1 NIPSNAP2 NIPSNAP3B NISCH NIT1 NIT2 NKAIN1 NKAIN2
NKAIN3 NKAIN4 NKAP NKAPD1 NKD1 NKG7 NKIRAS1 NKIRAS2 NKRF NKTR NKX2-1 NKX3-1 NKX3-2 NKX6-1 NLE1 NLGN1 NLGN2 NLGN4X NLK NLN NLRC3 NLRC5 NLRP1 NLRP12 NLRP14
NLRP5 NLRP7 NLRX1 NMBR NMD3 NME1 NME2 NME3 NME4 NME5 NME6 NME7 NME8 NME9 NMI NMNAT1 NMNAT2 NMNAT3 NMRAL1 NMRK1 NMT1 NMT2 NMUR1 NNAT NNMT
NNT NOA1 NOAZFP NOB1 NOC2L NOC3L NOC4L NOCT NOD1 NOD2 NODAL NOG NOL10 NOL11 NOL12 NOL3 NOL4 NOL4L NOL6 NOL7 NOL8 NOL9 NOLC1 NOM1 NOMO2
NOMO3 NONO NOP10 NOP14 NOP16 NOP2 NOP53 NOP56 NOP58 NOP9 NOPCHAP1 NOS1AP NOS3 NOSIP NOTCH1 NOTCH2 NOTCH2NLA NOTCH3 NOTCH4 NOTO NOTUM NOVA1 NOX5 NOXA1 NOXO1
NPAS1 NPAS2 NPAT NPBWR2 NPC1 NPC2 NPDC1 NPEPL1 NPFF NPFFR1 NPHP1 NPHP3 NPHP4 NPHS1 NPHS2 NPIPB15 NPIPB2 NPL NPLOC4 NPM1 NPM2 NPM3 NPNT NPPB NPPC
NPR1 NPR3 NPRL2 NPRL3 NPTN NPTX1 NPTX2 NPW NPY1R NQO1 NQO2 NR0B1 NR0B2 NR1D1 NR1D2 NR1H2 NR1H3 NR1I2 NR1I3 NR2C1 NR2C2 NR2C2AP NR2E1 NR2E3 NR2F1
NR2F2 NR2F6 NR3C1 NR3C2 NR4A1 NR4A2 NR4A3 NR5A2 NR6A1 NRARP NRAS NRBF2 NRBP1 NRBP2 NRCAM NRDC NRDE2 NREP NRF1 NRG1 NRG2 NRG3 NRG4 NRGN NRIP1
NRIP2 NRIP3 NRL NRM NRN1 NRN1L NRP1 NRP2 NRSN1 NRSN2 NRXN1 NRXN2 NRXN3 NSA2 NSD1 NSD2 NSD3 NSDHL NSFL1C NSG2 NSL1 NSMAF NSMCE1 NSMCE2 NSMCE3
NSMCE4A NSMF NSRP1 NSUN2 NSUN3 NSUN4 NSUN5 NSUN6 NSUN7 NT5C NT5C3A NT5DC1 NT5DC2 NT5DC3 NT5DC4 NT5E NT5M NTAN1 NTAQ1 NTF4 NTHL1 NTMT1 NTN1 NTN4 NTNG2
NTPCR NTRK1 NTRK2 NTSR1 NUAK1 NUAK2 NUB1 NUBP1 NUBP2 NUBPL NUCB1 NUCB2 NUCKS1 NUCLEOLIN NUDC NUDCD1 NUDCD2 NUDCD3 NUDT1 NUDT11 NUDT13 NUDT14 NUDT15 NUDT16 NUDT16L1
NUDT17 NUDT18 NUDT19 NUDT2 NUDT21 NUDT22 NUDT3 NUDT4 NUDT4B NUDT5 NUDT6 NUDT7 NUDT8 NUDT9 NUF2 NUFIP1 NUFIP2 NUGGC NUMA1 NUMB NUMBL NUP107 NUP133 NUP153 NUP155
NUP160 NUP188 NUP205 NUP210L NUP214 NUP35 NUP37 NUP42 NUP43 NUP50 NUP54 NUP58 NUP62 NUP85 NUP88 NUP93 NUP98 NUPR1 NUS1 NUSAP1 NUTF2 NUTM1 NUTM2F NVL NWD1
NXF1 NXN NXNL2 NXPE3 NXPH4 NXT1 NXT2 NYAP1 OAF OARD1 OAS1 OAS2 OAS3 OASL OAT OAZ1 OAZ2 OAZ3 OBI1 OBP2B OBSCN OBSCN-AS1 OBSL1 OCA2 OCC1
OCEL1 OCIAD1 OCIAD2 OCLN OCRL OCSTAMP ODAD1 ODAD2 ODAD3 ODAD4 ODAPH ODC1 ODF2 ODF2L ODR4 OFD1 OGA OGDH OGDHL OGFOD1 OGFOD2 OGFOD3 OGFR OGFRL1 OGG1
OGT OIP5 OLA1 OLAH OLFM1 OLFM2 OLFM3 OLFM4 OLFML1 OLFML2A OLFML2B OLFML3 OLIG1 OLIG2 OMA1 OMG ONECUT1 ONECUT2 OOEP OPA1 OPA3 OPHN1 OPLAH OPN1SW OPN3
OPN5 OPRK1 OPRL1 OPRM1 OPTN OR10T2 OR13J1 OR2AG1 OR2AG2 OR2B6 OR2C3 OR2M7 OR2V1 OR4K2 OR51E2 OR51H1 OR52N2 OR56A5 OR6T1 OR7A5 ORAI1 ORAI2 ORAI3 ORC1 ORC2
ORC3 ORC4 ORC5 ORC6 ORMDL1 ORMDL2 ORMDL3 OS9 OSBP OSBP2 OSBPL10 OSBPL11 OSBPL1A OSBPL2 OSBPL3 OSBPL5 OSBPL6 OSBPL7 OSBPL8 OSBPL9 OSCAR OSCP1 OSER1 OSGEP OSGEPL1
OSGIN1 OSGIN2 OSM OSMR OSR2 OST4 OSTC OSTF1 OSTM1 OTOA OTOF OTOG OTOP2 OTOP3 OTUB1 OTUB2 OTUD1 OTUD3 OTUD4 OTUD5 OTUD6B OTUD7A OTUD7B OTULIN OTX1
OVCA2 OVGP1 OVOL1 OVOL2 OVOL3 OXA1L OXCT1 OXGR1 OXLD1 OXNAD1 OXR1 OXSM OXSR1 OXTR P2RX1 P2RX2 P2RX4 P2RX5 P2RX6 P2RX7 P2RY11 P2RY12 P2RY2 P2RY6 P2RY8
P3H1 P3H2 P3H3 P3H4 P4HA1 P4HA2 P4HA3 P4HB P4HTM PA2G4 PAAF1 PAAT PABIR1 PABIR2 PABIR3 PABPC1 PABPC1L PABPC4 PABPC5 PABPN1 PACC1 PACRG PACRGL PACS1 PACS2
PACSIN2 PACSIN3 PADI2 PAF1 PAFAH1B1 PAFAH1B2 PAFAH1B3 PAFAH2 PAG1 PAGE1 PAGE2 PAGE4 PAGR1 PAH PAICS PAIP1 PAIP2 PAIP2B PAK1 PAK1IP1 PAK2 PAK4 PAK6 PALB2 PALD1
PALLD PALM PALM2AKAP2 PALMD PALS1 PALS2 PAM PAM16 PAN2 PAN3 PANK1 PANK2 PANK3 PANK4 PANO1 PANX1 PAOX PAPLN PAPOLA PAPOLG PAPSS1 PAPSS2 PAQR3 PAQR4 PAQR6
PAQR7 PAQR8 PAQR9 PARD3 PARD6A PARD6B PARG PARK7 PARL PARM1 PARN PARP1 PARP10 PARP11 PARP12 PARP14 PARP15 PARP16 PARP2 PARP3 PARP4 PARP6 PARP8 PARP9 PARPBP
PARS2 PARVA PARVB PARVG PASK PATJ PATL1 PATL2 PATZ1 PAWR PAX2 PAX5 PAX6 PAX9 PAXBP1 PAXIP1 PAXX PBDC1 PBK PBRM1 PBX1 PBX2 PBX3 PBX4 PBXIP1
PC PCBD2 PCBP1 PCBP2 PCBP3 PCBP4 PCCA PCCB PCDH1 PCDH10 PCDH12 PCDH15 PCDH17 PCDH18 PCDH19 PCDH7 PCDH9 PCDHA10 PCDHA4 PCDHA5 PCDHAC1 PCDHAC2 PCDHB16 PCDHB2 PCDHB3
PCDHB5 PCDHGA1 PCDHGA10 PCDHGA11 PCDHGA12 PCDHGA8 PCDHGB1 PCDHGB3 PCDHGC3 PCED1A PCED1B PCF11 PCGF1 PCGF2 PCGF3 PCGF5 PCGF6 PCID2 PCIF1 PCK1 PCK2 PCLAF PCLO PCM1 PCMT1
PCMTD1 PCMTD2 PCNA PCNP PCNT PCNX1 PCNX2 PCNX3 PCNX4 PCOLCE PCOLCE2 PCSK1 PCSK1N PCSK2 PCSK4 PCSK5 PCSK6 PCSK7 PCTP PCYOX1 PCYOX1L PCYT1A PCYT1B PCYT2 PDAP1
PDCD10 PDCD11 PDCD1LG2 PDCD2 PDCD2L PDCD4 PDCD5 PDCD6 PDCD6IP PDCD7 PDCL PDCL2 PDCL3 PDE10A PDE11A PDE12 PDE1A PDE1B PDE1C PDE2A PDE3A PDE3B PDE4A PDE4B PDE4C
PDE4D PDE4DIP PDE5A PDE6D PDE7A PDE7B PDE8A PDE8B PDE9A PDF PDGFA PDGFB PDGFC PDGFD PDGFRA PDGFRB PDGFRL PDHA1 PDHB PDHX PDIA3 PDIA4 PDIA5 PDIA6 PDIK1L
PDK1 PDK2 PDK3 PDK4 PDLIM1 PDLIM2 PDLIM3 PDLIM4 PDLIM5 PDLIM7 PDP1 PDP2 PDPK1 PDPN PDPR PDRG1 PDS5A PDS5B PDSS1 PDSS2 PDXDC1 PDXK PDXP PDZD11 PDZD2
PDZD4 PDZD7 PDZD8 PDZD9 PDZK1IP1 PDZRN4 PEA15 PEAK1 PEBP1 PEBP4 PECAM1 PECR PEDS1 PEDS1-UBE2V1 PEF1 PEG10 PEG3 PELI1 PELI2 PELI3 PELO PELP1 PEMT PENK PEPD
PER1 PER2 PER3 PERP PES1 PET100 PET117 PEX1 PEX10 PEX11A PEX11B PEX11G PEX12 PEX13 PEX14 PEX16 PEX19 PEX2 PEX26 PEX3 PEX39 PEX5 PEX5L PEX6 PEX7
PFAS PFDN1 PFDN2 PFDN4 PFDN5 PFDN6 PFKFB1 PFKFB2 PFKFB3 PFKFB4 PFKL PFKM PFKP PFN1 PFN2 PFN3 PFN4 PGA3 PGAM1 PGAM2 PGAM4 PGAM5 PGAP1 PGAP2 PGAP3
PGAP4 PGAP6 PGBD1 PGBD2 PGBD3 PGBD4 PGBD5 PGC PGCKA1 PGD PGF PGGHG PGGT1B PGK1 PGLS PGLYRP4 PGM1 PGM2 PGM2L1 PGM3 PGM5 PGP PGPEP1 PGPEP1L PGRMC1
PGRMC2 PGS1 PHACTR1 PHACTR2 PHACTR3 PHACTR4 PHAF1 PHAX PHB1 PHB2 PHC1 PHC2 PHC3 PHETA1 PHF1 PHF10 PHF11 PHF12 PHF13 PHF14 PHF19 PHF2 PHF20 PHF20L1 PHF21A
PHF23 PHF24 PHF3 PHF5A PHF6 PHF7 PHF8 PHGDH PHIP PHKA1 PHKA2 PHKB PHKG1 PHKG2 PHLDA1 PHLDA2 PHLDA3 PHLDB1 PHLDB2 PHLDB3 PHLPP1 PHLPP2 PHOSPHO1 PHOSPHO2 PHPT1
PHRF1 PHTF1 PHTF2 PHYH PHYHIP PHYHIPL PHYKPL PI3 PI4K2A PI4K2B PI4KA PI4KB PIANP PIAS1 PIAS2 PIAS3 PIAS4 PIBF1 PICALM PICK1 PIDD1 PIERCE1 PIERCE2 PIEZO1 PIEZO2
PIF1 PIGA PIGB PIGBOS1 PIGC PIGF PIGG PIGH PIGK PIGL PIGM PIGN PIGO PIGP PIGQ PIGS PIGT PIGU PIGV PIGW PIGX PIGY PIGZ PIH1D1 PIH1D2
PIK3AP1 PIK3C2A PIK3C2B PIK3C3 PIK3CA PIK3CB PIK3CD PIK3CG PIK3IP1 PIK3R1 PIK3R2 PIK3R3 PIK3R4 PIK3R5 PIK3R6 PIKFYVE PILRA PIM1 PIM2 PIM3 PIMREG PIN1 PIN4 PINK1 PINLYP
PINX1 PIP4K2A PIP4K2B PIP4K2C PIP4P1 PIP4P2 PIP5K1A PIP5K1B PIP5K1C PIP5KL1 PIPOX PIR PISD PITHD1 PITPNA PITPNB PITPNC1 PITPNM1 PITPNM2 PITPNM3 PITRM1 PITX1 PITX2 PITX3 PIWIL2
PIWIL4 PJA1 PJA2 PJVK PKD1 PKD1L1 PKD1L2 PKD2 PKD2L2 PKDCC PKIA PKIB PKIG PKLR PKM PKMYT1 PKN1 PKN2 PKN3 PKNOX1 PKP1 PKP2 PKP3 PKP4 PLA1A
PLA2G12A PLA2G15 PLA2G2F PLA2G4B PLA2G4C PLA2G4F PLA2G6 PLA2G7 PLAA PLAAT2 PLAAT3 PLAAT4 PLAAT5 PLAC1 PLAC8 PLAG1 PLAGL1 PLAGL2 PLAT PLAU PLAUR PLB1 PLBD1 PLBD2 PLCB1
PLCB2 PLCB4 PLCD1 PLCD3 PLCD4 PLCE1 PLCG1 PLCG2 PLCH1 PLCL1 PLCL2 PLCXD1 PLCXD2 PLD1 PLD3 PLD4 PLD5 PLD6 PLEC PLEK PLEK2 PLEKHA1 PLEKHA2 PLEKHA3 PLEKHA6
PLEKHA7 PLEKHA8 PLEKHB1 PLEKHB2 PLEKHD1 PLEKHF1 PLEKHF2 PLEKHG1 PLEKHG2 PLEKHG3 PLEKHG4 PLEKHG4B PLEKHG5 PLEKHG6 PLEKHG7 PLEKHH1 PLEKHH2 PLEKHH3 PLEKHJ1 PLEKHM1 PLEKHM2 PLEKHM3 PLEKHO1 PLEKHO2 PLG
PLGRKT PLIN2 PLIN3 PLIN5 PLK1 PLK2 PLK3 PLK4 PLLP PLOD1 PLOD2 PLOD3 PLP1 PLP2 PLPBP PLPP1 PLPP3 PLPP5 PLPP6 PLPPR1 PLPPR2 PLPPR5 PLRG1 PLS1 PLS3
PLSCR1 PLSCR2 PLSCR3 PLSCR4 PLTP PLXDC1 PLXNA2 PLXNA3 PLXNA4 PLXNB1 PLXNB2 PLXNB3 PLXNC1 PLXND1 PM20D2 PMAIP1 PMEL PMEPA1 PMF1 PMFBP1 PML PMM1 PMM2 PMP2 PMP22
PMPCA PMPCB PMS1 PMS2 PMVK PNCK PNISR PNKD PNKP PNLDC1 PNMA1 PNMA8A PNMA8B PNN PNO1 PNP PNPLA1 PNPLA2 PNPLA3 PNPLA4 PNPLA6 PNPLA7 PNPLA8 PNPO PNPT1
PNRC1 PNRC2 POC1A POC1B POC1B-GALNT4 POC5 PODNL1 PODXL PODXL2 POF1B POFUT1 POFUT2 POFUT3 POFUT4 POGK POGLUT1 POGLUT2 POGZ POLA1 POLA2 POLB POLD1 POLD2 POLD3 POLD4
POLDIP2 POLDIP3 POLE POLE2 POLE3 POLE4 POLG POLG2 POLH POLI POLK POLL POLM POLN POLQ POLR1A POLR1B POLR1C POLR1D POLR1E POLR1F POLR1G POLR1H POLR2A POLR2B
POLR2C POLR2D POLR2E POLR2F POLR2G POLR2H POLR2I POLR2J POLR2J2 POLR2J3 POLR2K POLR2L POLR2M POLR3A POLR3B POLR3C POLR3D POLR3E POLR3F POLR3G POLR3GL POLR3H POLR3K POLRMT POM121
POM121C POM121L2 POMC POMGNT1 POMGNT2 POMK POMP POMT1 POMT2 POMZP3 PON2 PON3 POP1 POP4 POP5 POP7 POPDC1 POPDC3 POR PORCN POT1 POTEC POTEH POU2AF1 POU2F1
POU2F2 POU3F1 POU3F2 POU4F1 POU5F1 POU5F2 POU6F1 PPA1 PPA2 PPAN PPARA PPARD PPARG PPARGC1A PPARGC1B PPAT PPCDC PPCS PPDPF PPDPFL PPEF1 PPFIA1 PPFIA2 PPFIA3 PPFIA4
PPFIBP1 PPFIBP2 PPHLN1 PPIA PPIB PPIC PPID PPIE PPIF PPIG PPIH PPIL1 PPIL2 PPIL3 PPIL4 PPIL6 PPIP5K2 PPL PPM1A PPM1B PPM1D PPM1E PPM1F PPM1G PPM1H
PPM1J PPM1K PPM1L PPM1N PPME1 PPOX PPP1CA PPP1CB PPP1CC PPP1R10 PPP1R11 PPP1R12A PPP1R12B PPP1R12C PPP1R13B PPP1R13L PPP1R14A PPP1R14B PPP1R14C PPP1R15A PPP1R15B PPP1R16A PPP1R16B PPP1R18 PPP1R1B
PPP1R2 PPP1R21 PPP1R26 PPP1R2B PPP1R35 PPP1R37 PPP1R3B PPP1R3C PPP1R3D PPP1R3E PPP1R3F PPP1R42 PPP1R7 PPP1R8 PPP1R9A PPP1R9B PPP2CA PPP2CB PPP2R1A PPP2R1B PPP2R2A PPP2R2B PPP2R2D PPP2R3A PPP2R3B
PPP2R3C PPP2R5A PPP2R5B PPP2R5C PPP2R5D PPP2R5E PPP3CA PPP3CB PPP3CC PPP3R1 PPP4C PPP4R1 PPP4R2 PPP4R3A PPP4R3B PPP4R4 PPP5C PPP5D1P PPP6C PPP6R1 PPP6R2 PPP6R3 PPRC1 PPT1 PPT2
PPTC7 PPWD1 PQBP1 PRADC1 PRAF2 PRAG1 PRAME PRAMEF9 PRC1 PRCC PRCD PRCP PRDM1 PRDM10 PRDM11 PRDM15 PRDM16 PRDM2 PRDM4 PRDM5 PRDM6 PRDM8 PRDM9 PRDX1 PRDX2
PRDX3 PRDX4 PRDX5 PRDX6 PREB PRELID1 PRELID2 PRELID3A PRELID3B PRELP PREP PREPL PREX1 PREX2 PRF1 PRH1 PRICKLE1 PRICKLE2 PRICKLE3 PRICKLE4 PRIM1 PRIM2 PRIMPOL PRKAA1 PRKAA2
PRKAB1 PRKAB2 PRKACA PRKACB PRKAG1 PRKAG2 PRKAR1A PRKAR1B PRKAR2A PRKAR2B PRKCA PRKCD PRKCE PRKCG PRKCH PRKCI PRKCQ PRKCSH PRKCZ PRKD2 PRKD3 PRKDC PRKG1 PRKG2 PRKN
PRKRA PRKRIP1 PRLHR PRLR PRM3 PRMT1 PRMT2 PRMT2IP PRMT3 PRMT5 PRMT6 PRMT7 PRMT9 PRND PRNP PROCA1 PROCR PROK1 PROK2 PROKR1 PROM2 PRORP PROS1 PROSER1 PROSER2
PROSER3 PROX1 PROZ PRP4K PRPF18 PRPF19 PRPF3 PRPF31 PRPF38A PRPF38B PRPF39 PRPF4 PRPF40A PRPF40B PRPF6 PRPF8 PRPH PRPS1 PRPS2 PRPSAP1 PRPSAP2 PRR11 PRR12 PRR13 PRR14
PRR14L PRR15 PRR16 PRR29 PRR3 PRR36 PRR4 PRR5 PRR5-ARHGAP8 PRR5L PRR7 PRRC1 PRRC2A PRRC2B PRRC2C PRRG1 PRRG2 PRRG4 PRRT1 PRRT1B PRRT2 PRRT4 PRSS12 PRSS16 PRSS2
PRSS22 PRSS23 PRSS27 PRSS38 PRSS45P PRSS48 PRSS50 PRSS54 PRSS8 PRTG PRUNE1 PRUNE2 PRXL2A PRXL2B PRXL2C PSAP PSAT1 PSCA PSD PSD3 PSD4 PSEN1 PSEN2 PSENEN PSIP1
PSKH1 PSMA1 PSMA2 PSMA3 PSMA4 PSMA5 PSMA6 PSMA7 PSMA8 PSMB1 PSMB10 PSMB3 PSMB4 PSMB5 PSMB6 PSMB7 PSMB8 PSMB9 PSMC1 PSMC2 PSMC3 PSMC3IP PSMC4 PSMC5 PSMC6
PSMD1 PSMD10 PSMD11 PSMD12 PSMD13 PSMD14 PSMD2 PSMD3 PSMD4 PSMD5 PSMD6 PSMD7 PSMD8 PSMD9 PSME1 PSME2 PSME3 PSME3IP1 PSME4 PSMF1 PSMG1 PSMG2 PSMG3 PSMG4 PSORS1C1
PSPC1 PSPH PSRC1 PSTK PSTPIP1 PSTPIP2 PTAFR PTAR1 PTBP1 PTBP2 PTBP3 PTCD1 PTCD2 PTCD3 PTCH1 PTCH2 PTCHD1 PTCRA PTDSS1 PTDSS2 PTEN PTER PTGER2 PTGER4 PTGES2
PTGES3 PTGES3L PTGFR PTGFRN PTGIS PTGR1 PTGR2 PTGR3 PTGS2 PTH1R PTH2R PTHLH PTK2 PTK2B PTK6 PTK7 PTMA PTMS PTN PTOV1 PTP4A1 PTP4A2 PTPA PTPDC1 PTPMT1
PTPN1 PTPN11 PTPN12 PTPN13 PTPN14 PTPN18 PTPN2 PTPN20 PTPN21 PTPN22 PTPN23 PTPN3 PTPN4 PTPN6 PTPN7 PTPN9 PTPRA PTPRB PTPRC PTPRD PTPRE PTPRF PTPRG PTPRH PTPRJ
PTPRK PTPRM PTPRN PTPRN2 PTPRO PTPRS PTPRU PTPRZ1 PTRH1 PTRH2 PTRHD1 PTS PTTG1 PTTG1IP PTX3 PUDP PUF60 PUM1 PUM2 PUM3 PURA PURB PURG PUS1 PUS10
PUS3 PUS7 PUS7L PUSL1 PVALEF PVR PVRIG PWP1 PWP2 PWWP2A PWWP3A PXDC1 PXDN PXDNL PXK PXMP2 PXMP4 PXN PXT1 PXYLP1 PYCARD PYCR1 PYCR2 PYCR3 PYGB
PYGL PYGM PYGO2 PYM1 PYROXD1 PYROXD2 PYURF PZP QARS1 QDPR QKI QNG1 QPCT QPCTL QPRT QRICH1 QRICH2 QRSL1 QSER1 QSOX1 QSOX2 QTGAL QTMAN QTRT1 QTRT2
R3HCC1 R3HCC1L R3HDM1 R3HDM2 RAB10 RAB11A RAB11B RAB11FIP1 RAB11FIP2 RAB11FIP3 RAB11FIP4 RAB11FIP5 RAB12 RAB13 RAB14 RAB17 RAB18 RAB19 RAB1A RAB1B RAB20 RAB21 RAB22A RAB23 RAB24
RAB25 RAB26 RAB27A RAB27B RAB28 RAB29 RAB2A RAB2B RAB30 RAB31 RAB32 RAB33A RAB33B RAB34 RAB35 RAB36 RAB37 RAB38 RAB39A RAB3A RAB3B RAB3C RAB3D RAB3GAP1 RAB3GAP2
RAB3IL1 RAB3IP RAB40B RAB40C RAB42 RAB43 RAB4A RAB4B RAB5A RAB5B RAB5C RAB5IF RAB6A RAB6B RAB6D RAB7A RAB8A RAB8B RAB9A RABAC1 RABEP1 RABEP2 RABEPK RABGAP1 RABGAP1L
RABGEF1 RABGGTA RABGGTB RABIF RABL2A RABL2B RABL3 RABL6 RAC1 RAC2 RAC3 RACGAP1 RACK1 RAD1 RAD17 RAD18 RAD21 RAD21L1 RAD23A RAD23B RAD50 RAD51 RAD51AP1 RAD51B RAD51C
RAD51D RAD52 RAD54B RAD54L RAD9A RAD9B RADIL RADX RAE1 RAF1 RAG1 RAI1 RAI14 RALA RALB RALBP1 RALGAPA1 RALGAPA2 RALGAPB RALGDS RALGPS1 RALGPS2 RALY RALYL RAMAC
RAMP1 RAN RANBP1 RANBP10 RANBP17 RANBP2 RANBP3 RANBP3L RANBP6 RANBP9 RANGAP1 RANGRF RAP1A RAP1B RAP1GAP RAP1GAP2 RAP1GDS1 RAP2A RAP2B RAP2C RAPGEF1 RAPGEF2 RAPGEF3 RAPGEF6 RAPGEFL1
RAPH1 RARA RARB RARG RARRES1 RARS1 RARS2 RASA1 RASA2 RASA3 RASA4 RASAL1 RASAL2 RASAL3 RASD1 RASD2 RASEF RASGEF1B RASGEF1C RASGRF1 RASGRP1 RASGRP2 RASGRP3 RASGRP4 RASIP1
RASL10B RASL11A RASSF1 RASSF10 RASSF2 RASSF3 RASSF4 RASSF5 RASSF6 RASSF7 RASSF8 RAVER1 RAVER2 RB1 RB1CC1 RBAK RBAK-RBAKDN RBBP4 RBBP5 RBBP6 RBBP7 RBBP8 RBBP8NL RBBP9 RBCK1
RBFA RBFOX1 RBFOX2 RBFOX3 RBIS RBKS RBL1 RBL2 RBM10 RBM11 RBM12 RBM12B RBM14 RBM15 RBM15B RBM17 RBM18 RBM19 RBM20 RBM22 RBM23 RBM25 RBM26 RBM27 RBM28
RBM3 RBM33 RBM34 RBM38 RBM39 RBM4 RBM41 RBM42 RBM43 RBM45 RBM46 RBM47 RBM48 RBM4B RBM5 RBM6 RBM7 RBM8A RBMS1 RBMS2 RBMS3 RBMX RBMX2 RBMXL1 RBMXL2
RBP1 RBP4 RBP5 RBPJ RBPJL RBPMS RBSN RBX1 RC3H1 RC3H2 RCAN1 RCAN2 RCBTB1 RCBTB2 RCC1 RCC1L RCC2 RCCD1 RCE1 RCHY1 RCL1 RCN1 RCN2 RCN3 RCOR1
RCOR2 RCOR3 RCSD1 RDH10 RDH11 RDH13 RDH14 RDH5 RDM1 RDX REC8 RECQL RECQL4 RECQL5 REEP1 REEP3 REEP4 REEP5 REEP6 REL RELA RELB RELCH RELL1 RELL2
RELN RELT REM1 REN REPIN1 REPS1 REPS2 RER1 RERE RERG RESF1 RESP18 REST RET RETNLB RETREG2 RETREG3 RETSAT REV1 REV3L REX1BD REXO1 REXO2 REXO4 REXO5
RFC1 RFC2 RFC3 RFC4 RFC5 RFESD RFFL RFK RFLNA RFNG RFPL2 RFT1 RFTN1 RFWD3 RFX1 RFX2 RFX3 RFX4 RFX5 RFX6 RFX8 RFXANK RFXAP RGL1 RGL2
RGL3 RGL4 RGMA RGMB RGN RGP1 RGPD3 RGPD8 RGR RGS1 RGS10 RGS11 RGS12 RGS14 RGS16 RGS17 RGS19 RGS2 RGS20 RGS22 RGS3 RGS4 RGS5 RGS6 RGS7
RGS7BP RGS9 RGS9BP RHBDD1 RHBDD2 RHBDD3 RHBDF1 RHBDF2 RHBDL2 RHBDL3 RHBG RHCE RHCG RHEB RHEBL1 RHEX RHNO1 RHOA RHOB RHOBTB1 RHOBTB2 RHOBTB3 RHOC RHOF RHOG
RHOH RHOJ RHOQ RHOT1 RHOT2 RHOU RHOV RHPN1 RHPN2 RIBC1 RIBC2 RIC1 RIC8A RIC8B RICTOR RIDA RIF1 RIGI RIIAD1 RILP RILPL1 RILPL2 RIMBP2 RIMKLA RIMKLB
RIMOC1 RIMS1 RIMS2 RIMS3 RIN1 RIN2 RIN3 RING1 RINL RINT1 RIOK1 RIOK2 RIOK3 RIOX1 RIOX2 RIPK1 RIPK2 RIPK4 RIPOR1 RIPOR2 RIPOR3 RIT1 RITA1 RLBP1 RLF
RLIG1 RLIM RLN1 RLN2 RMC1 RMDN1 RMDN2 RMDN3 RMI1 RMI2 RMND1 RMND5A RMND5B RMP64 RNASE11 RNASE4 RNASE6 RNASEH1 RNASEH2A RNASEH2B RNASEH2C RNASEK RNASEK-C17orf49 RNASEL RNASET2
RND1 RND2 RND3 RNF10 RNF103 RNF11 RNF111 RNF113A RNF114 RNF115 RNF121 RNF122 RNF123 RNF125 RNF126 RNF128 RNF13 RNF130 RNF135 RNF138 RNF139 RNF14 RNF141 RNF144B RNF145
RNF146 RNF149 RNF150 RNF151 RNF152 RNF157 RNF166 RNF167 RNF168 RNF169 RNF170 RNF175 RNF180 RNF181 RNF182 RNF185 RNF186 RNF187 RNF19A RNF19B RNF2 RNF20 RNF207 RNF208 RNF212
RNF213 RNF214 RNF215 RNF216 RNF217 RNF220 RNF222 RNF224 RNF227 RNF24 RNF25 RNF26 RNF31 RNF32 RNF34 RNF38 RNF39 RNF4 RNF40 RNF41 RNF43 RNF44 RNF5 RNF6 RNF7
RNF8 RNFT1 RNFT2 RNGTT RNH1 RNLS RNMT RNPC3 RNPEP RNPEPL1 RNPS1 RO60 ROBO1 ROBO2 ROBO3 ROBO4 ROCK1 ROCK2 ROGDI ROM1 ROMO1 ROPN1B ROPN1L ROR1 ROR2
RORA RORB RORC RP1 RP2 RP9 RPA1 RPA2 RPA3 RPAIN RPAP1 RPAP2 RPAP3 RPE RPE65 RPEL1 RPF1 RPF2 RPGR RPGRIP1 RPGRIP1L RPH3A RPH3AL RPIA RPL10
RPL10A RPL11 RPL12 RPL13 RPL13A RPL14 RPL15 RPL17 RPL17-C18orf32 RPL18 RPL18A RPL19 RPL21 RPL22 RPL22L1 RPL23 RPL23A RPL24 RPL26 RPL26L1 RPL27 RPL27A RPL28 RPL29 RPL3
RPL30 RPL31 RPL32 RPL34 RPL35 RPL35A RPL36 RPL36A RPL36A-HNRNPH2 RPL36AL RPL37 RPL37A RPL38 RPL39 RPL39L RPL3L RPL4 RPL41 RPL5 RPL6 RPL7 RPL7A RPL7L1 RPL8 RPL9
RPLP0 RPLP1 RPLP2 RPN1 RPN2 RPP14 RPP21 RPP25 RPP25L RPP30 RPP38 RPP40 RPRD1A RPRD1B RPRD2 RPRM RPRML RPS10 RPS10-NUDT3 RPS11 RPS12 RPS13 RPS14 RPS15 RPS15A
RPS16 RPS17 RPS18 RPS19 RPS19BP1 RPS2 RPS20 RPS21 RPS23 RPS24 RPS25 RPS26 RPS27 RPS27A RPS27L RPS28 RPS29 RPS3 RPS3A RPS4X RPS4Y1 RPS5 RPS6 RPS6KA1 RPS6KA2
RPS6KA3 RPS6KA5 RPS6KB1 RPS6KB2 RPS6KC1 RPS6KL1 RPS7 RPS8 RPS9 RPSA RPTOR RPUSD1 RPUSD2 RPUSD3 RPUSD4 RRAD RRAGA RRAGB RRAGC RRAGD RRAS RRAS2 RRBP1 RREB1 RRM1
RRM2 RRM2B RRN3 RRP1 RRP12 RRP15 RRP1B RRP36 RRP7A RRP8 RRP9 RRS1 RSAD1 RSAD2 RSBN1 RSBN1L RSF1 RSL1D1 RSL24D1 RSPH1 RSPH14 RSPH3 RSPH4A RSPH6A RSPH9
RSPO1 RSPO2 RSPRY1 RSRC1 RSRC2 RSRP1 RSU1 RTBDN RTCA RTCB RTEL1 RTEL1-TNFRSF6B RTF1 RTF2 RTKN RTKN2 RTL10 RTL3 RTL5 RTL8A RTL8B RTL8C RTL9 RTN1 RTN2
RTN3 RTN4 RTN4IP1 RTN4R RTN4RL1 RTP4 RTRAF RTTN RUBCN RUBCNL RUFY1 RUFY2 RUFY3 RUFY4 RUMY1 RUMY2 RUNDC1 RUNDC3A RUNDC3B RUNX1 RUNX1T1 RUNX3 RUSC1 RUSC2 RUSF1
RUVBL1 RUVBL2 RWDD1 RWDD2A RWDD2B RWDD3 RWDD4 RXFP3 RXFP4 RXRB RXYLT1 RYBP RYK RYR1 RYR2 RYR3 S100A1 S100A10 S100A11 S100A13 S100A14 S100A16 S100A2 S100A3 S100A4
S100A5 S100A6 S100A8 S100A9 S100B S100P S100PBP S1PR1 S1PR2 S1PR4 S1PR5 SAA1 SAA2 SAA2-SAA4 SAAL1 SAC3D1 SACK1A SACK1B SACK1D SACK1E SACK1G SACK1H SACM1L SACS SAE1
SAFB SAFB2 SAG SALL1 SALL2 SAMD10 SAMD11 SAMD12 SAMD13 SAMD14 SAMD15 SAMD3 SAMD4A SAMD4B SAMD5 SAMD8 SAMD9 SAMHD1 SAMM50 SAMSN1 SAMTOR SANBR SAP130 SAP18 SAP30
SAP30BP SAP30L SAPCD1 SAPCD2 SAR1A SAR1B SARAF SARDH SARM1 SARNP SARS1 SARS2 SART1 SART3 SASH1 SASH3 SASS6 SAT1 SAT2 SATB1 SATB2 SATL1 SAV1 SAXO1 SAXO2
SAXO4 SAXO5 SAXO6 SAYSD1 SBDS SBF1 SBF2 SBNO1 SBNO2 SBSPON SC5D SCAF1 SCAF11 SCAF4 SCAF8 SCAI SCAMP1 SCAMP2 SCAMP3 SCAMP4 SCAMP5 SCAND1 SCAND3 SCAP SCAPER
SCARA5 SCARB1 SCARB2 SCARF1 SCCPDH SCD SCD5 SCFD1 SCFD2 SCG2 SCG3 SCG5 SCGB1D2 SCGB1D4 SCGB2A1 SCGB2B2 SCGN SCHIP1 SCIMP SCIN SCLT1 SCLY SCMH1 SCML1 SCN1A
SCN1B SCN2A SCN4B SCN5A SCN8A SCN9A SCNM1 SCNN1A SCNN1G SCO1 SCO2 SCOC SCP2 SCPEP1 SCRIB SCRN2 SCRN3 SCRT1 SCUBE1 SCUBE3 SCYL1 SCYL2 SCYL3 SDAD1 SDC1
SDC2 SDC3 SDC4 SDCBP SDCBP2 SDCCAG8 SDE2 SDF2 SDF2L1 SDF4 SDHA SDHAF1 SDHAF2 SDHAF3 SDHAF4 SDHB SDHC SDHD SDK1 SDK2 SDR16C5 SDR39U1 SDR42E1 SDS SDSL
SEC11A SEC11C SEC13 SEC14L1 SEC14L2 SEC14L4 SEC14L5 SEC16A SEC16B SEC22A SEC22B SEC22C SEC23A SEC23B SEC23IP SEC24A SEC24B SEC24C SEC24D SEC31A SEC31B SEC61A1 SEC61A2 SEC61B SEC61G
SEC62 SEC63 SECISBP2 SECISBP2L SEH1L SEL1L SEL1L2 SELENBP1 SELENOF SELENOH SELENOI SELENOK SELENOM SELENON SELENOO SELENOP SELENOS SELENOT SELENOW SELL SELPLG SEM1 SEMA3A SEMA3B SEMA3C
SEMA3D SEMA3F SEMA3G SEMA4A SEMA4B SEMA4C SEMA4D SEMA4F SEMA5B SEMA6A SEMA6B SEMA6C SEMA6D SEMA7A SENP1 SENP2 SENP3 SENP3-EIF4A1 SENP5 SENP6 SENP7 SENP8 SEPHS1 SEPHS2 SEPSECS
SEPTIN1 SEPTIN10 SEPTIN11 SEPTIN2 SEPTIN4 SEPTIN5 SEPTIN7 SEPTIN8 SEPTIN9 SERAC1 SERBP1 SERF2 SERGEF SERHL2 SERINC1 SERINC2 SERINC3 SERINC4 SERINC5 SERP1 SERPINA10 SERPINA11 SERPINA12 SERPINA3 SERPINA7
SERPINB1 SERPINB5 SERPINB6 SERPINB8 SERPINB9 SERPINC1 SERPINE1 SERPINE2 SERPINE3 SERPINF1 SERPINF2 SERPINH1 SERPINI1 SERTAD1 SERTAD2 SERTAD3 SERTAD4 SESN1 SESN2 SESN3 SESTD1 SET SETBP1 SETD1A SETD1B
SETD2 SETD3 SETD4 SETD5 SETD6 SETD7 SETD9 SETDB1 SETDB2 SETMAR SETX SEZ6 SEZ6L SEZ6L2 SF1 SF3A1 SF3A2 SF3A3 SF3B1 SF3B2 SF3B3 SF3B4 SF3B5 SF3B6 SFI1
SFMBT1 SFMBT2 SFN SFPQ SFR1 SFRP1 SFRP4 SFSWAP SFT2D1 SFT2D2 SFT2D3 SFTPB SFXN1 SFXN2 SFXN3 SFXN4 SFXN5 SGCA SGCB SGCE SGF29 SGIP1 SGK1 SGK2 SGK3
SGMS1 SGMS2 SGO1 SGO2 SGPL1 SGPP1 SGPP2 SGSH SGSM2 SGSM3 SGTA SGTB SH2B1 SH2B2 SH2B3 SH2D1A SH2D2A SH2D3A SH2D3C SH2D4B SH2D5 SH2D6 SH2D7 SH3BGR SH3BGRL
SH3BGRL2 SH3BGRL3 SH3BP1 SH3BP2 SH3BP4 SH3BP5 SH3BP5L SH3D19 SH3GL1 SH3GL2 SH3GL3 SH3GLB1 SH3GLB2 SH3KBP1 SH3PXD2A SH3PXD2B SH3RF1 SH3RF2 SH3RF3 SH3TC1 SH3TC2 SH3YL1 SHANK2 SHARPIN SHB
SHBG SHC1 SHC2 SHC3 SHC4 SHCBP1 SHCBP1L SHE SHF SHFL SHH SHISA4 SHISA5 SHISA6 SHISA9 SHISAL2B SHKBP1 SHLD1 SHLD2 SHLD3 SHMT1 SHMT2 SHOC1 SHOC2 SHOX2
SHPK SHPRH SHQ1 SHROOM1 SHROOM2 SHROOM3 SHTN1 SIAE SIAH1 SIAH2 SIDT1 SIDT2 SIGIRR SIGLEC15 SIGLEC6 SIGLEC8 SIGMAR1 SIK2 SIK3 SIKE1 SIL1 SIM1 SIM2 SIMC1 SIN3A
SIN3B SINHCAF SIPA1 SIPA1L1 SIPA1L2 SIPA1L3 SIRAL1 SIRAL2 SIRPA SIRPB2 SIRPD SIRPG SIRT1 SIRT2 SIRT3 SIRT4 SIRT5 SIRT6 SIRT7 SIT1 SIVA1 SIX1 SIX2 SIX5 SKA1
SKA2 SKA3 SKAP1 SKAP2 SKI SKIC2 SKIC3 SKIC8 SKIDA1 SKIL SKP1 SKP2 SLA SLA2 SLAIN1 SLAIN2 SLAMF1 SLAMF6 SLAMF7 SLBP SLC10A2 SLC10A3 SLC10A7 SLC11A2 SLC12A2
SLC12A4 SLC12A5 SLC12A6 SLC12A7 SLC12A8 SLC12A9 SLC13A3 SLC13A5 SLC14A1 SLC14A2 SLC15A1 SLC15A2 SLC15A3 SLC15A4 SLC16A1 SLC16A10 SLC16A11 SLC16A12 SLC16A13 SLC16A14 SLC16A2 SLC16A3 SLC16A4 SLC16A5 SLC16A6
SLC16A7 SLC16A8 SLC17A5 SLC17A7 SLC17A9 SLC18A1 SLC18B1 SLC19A1 SLC19A2 SLC19A3 SLC1A1 SLC1A3 SLC1A4 SLC1A5 SLC1A6 SLC20A1 SLC20A2 SLC22A15 SLC22A17 SLC22A23 SLC22A31 SLC22A4 SLC22A5 SLC23A1 SLC23A2
